# tripeptide aminopeptidase activity

Organism: Rattus norvegicus
Source: Gene Ontology annotations
Aspect: molecular function
Evidence codes: IEA electronic annotation; ISO sequence orthology

Catalysis of the hydrolysis of a single N-terminal amino acid residue from a tripeptide.

Genes annotated directly (1):
- Lta4h (leukotriene A4 hydrolase): enables, IEA; ISO

Identifier: GO:0045148
Synonyms: aminotripeptidase activity; peptidase T
Parent terms: is a aminopeptidase activity; is a tripeptidase activity
